# ZNF639 (zinc finger protein 639)

Organism: Homo sapiens
Source: ChEA3 tissue library, fibroblast
Content: genes co-expressed with the factor in samples of this tissue

Co-expressed genes (300):
ZNF445, AGO3, KLRD1, ZNF562, ACOT11, NOPCHAP1, NEDD4, EPC1, FRK, FSIP2, FAM221A, RPS6KA5, IKZF3, ETF1P2, KCNB1, C4orf36, INTU, TMEM212, CYSLTR1, PCDHA4, L2HGDH, CCDC125, TMEM182, FAM228B, ATP9B,
ADAMTSL3, GOSR1, AL023806.1, ZNF844, KPNA5, MIPOL1, KYNU, KIAA1328, ZNF556, RP11-307A17.2, EFCAB3, HAPSTR1, NOL9, FAM241A, SFT2D2, HINFP, WDPCP, TIGD1, XRCC2, ZNF587, ODF2L, LDHAL6CP, CLN5, C15orf40, SULT1B1,
PGM5P2, ORC6, CFLAR, ZNF793, TRA2B, TRIM52, ZNF519, ATP10B, METTL2B, ZNF789, POU2AF1, INPP5B, MYLK3, BLOC1S6, ZNF506, HLA-DQA1, MORC4, KIR3DX1, NAIP, SMAD2, HERC2P8, CFAP69, LRIG2, EYS, FTO,
PDE12, REL, PARP15, LRCH3, OPHN1, ORC4, MPV17L, HERC2P5, CA5A, CCDC122, MBD5, METTL21A, SIAH1, CFAP54, ZC3H11D, TBC1D8B, ASB3, EPB41L4A, CHRNA7, AC063976.7, ASTN2, LRRC57, TMEM45A, ARHGAP11B, RSRC2,
HERC2P9, SACK1F, REXO1L1P, FRYL, CHD2, TMEM78, AL136097.1, HELB, RP11-10O17.1, MTO1, ZNF383, ZFP14, SPATA6L, ERVW-1, FAM227A, ZCCHC8, ZNF451, ZNF280D, ZNF8, ASPA, MED28, ARHGAP15, CNKSR3, MAPKAPK5, ZNF674,
MAB21L3, OTUD7B, C4BPB, SCAND2P, SHPRH, ZNF264, SMG1, RP11-153M7.3, ZBTB25, RSBN1L, TSLIG3C, DMAC2L, TAF8, CACNG8, AK3P5, CYP3A5, RNF125, TBC1D31, CFAP97D1, SLFN12L, PRR19, TMEM192, MUC15, AP004289.2, AC004813.1,
YOD1, UNC80, ZNF431, FRRS1L, ZNF788P, ZNF329, B4GALNT2, RIF1, CRCP, SLC25A39P1, PRRG4, ZBTB37, GYG2P1, GLIPR1L2, C2orf81, KCNA7, AFG2A, YAF2, EFHC1, DPY19L2P2, WHAMMP3, SLC2A3P4, RYKP1, RP11-635N19.2, RP11-278C7.2,
MTX3, NPFFR1, ZNF675, CDC42EP3P1, XKR9, PPIP5K2, NUP155, IRGQ, MED17, DCAF16, SMG1P1, UBA6, ZNF785, TRIM73, SMG1P7, OPRD1, AC009060.1, NUFIP2, RPAP2, PHACTR4, VMP1, ZNF471, CTCFL, ZNF850, SPN,
MCF2L2, GK5, MDM4, ZNF549, TAOK1, SERPINA10, ATP6V0A2, EID3, CEP97, ARHGEF39, GTF2H2, SLC25A16, WDFY2, WTIP, ZNF417, FAM133B, RP11-9J18.1, ZNF207, CLOCK, CHST12, PDE6A, ONECUT3, GPR157, CTD-2651B20.4, RBM39,
C2CD3, TRIM6, TMEM170A, RBBP6, CCDC150, SEC14L6, ZNF621, ZNF766, KHDC4, PUS7L, AC073333.1, RPS10P3, ZNF169, VAV1, STARD8, ABI2, HTN1, CCDC144BP, ZNF891, WHAMMP2, UBN2, TBC1D32, RBM12B, PYGM, FCAR,
RICTOR, UBXN2A, C12orf76, ZNF665, RP11-369K17.2, ADAM32, LYRM7, TTC7B, PSPN, POLQ, ZNF37BP, SPACA6, ATP5F1AP7, GFI1B, FOLH1B, DIS3, ANKLE2, RRN3P1, ELF2, STK33, ACTG1P19, TNFRSF9, BCL7A, ZNF765, WEE1,
TOPBP1, CLEC7A, XPNPEP3, ZNF814, AC009263.2, ATP1A4, ZNF708, NKTR, NKAP, SLC35E3, CCDC169, ZBTB8B, TYW5, AC156455.2, MEGF11, OR11H6, SLC33A1, HNRNPA1P49, GCG, RP11-498M14.1, OR2L6P, BNIP3P8, TTBK2, ATCAY, IGKV1D-43
